Organism: Xenopus tropicalis
Source: Alliance of Genome Resources disease annotations
Evidence codes: IEA electronic annotation

Associated genes (1):
- kif7 (kinesin family member 7): implicated via orthology, IEA based on KIF7 (Hsa), Kif7 (Mmu)

Disease: acrocallosal syndrome
A syndrome that is an autosomal recessive disorder, which is characterized by corpus callosum agenesis, polydactyly, multiple dysmorphic features, motor and mental retardation.
Identifier: DOID:9250
Synonyms: ACLS; acrocallosal syndromes; acrocallosal syndrome, Schinzel type; hallux duplication, postaxial polydactyly, and absence of corpus callosum; Schinzel acrocallosal syndrome; Schinzel syndrome 1
Parent terms: is a digenic disease; is a syndrome; is a Agenesis of Corpus Callosum
